regulation of membrane depolarization during action potential
Mus musculus, Gene Ontology annotations

Any process that modulates the rate, frequency or extent of membrane depolarization during an action potential. Membrane depolarization is the process in which membrane potential changes in the depolarizing direction from the resting potential.

Identifier: GO:0098902
Parent terms: is a regulation of membrane depolarization
Regulates: regulates membrane depolarization during action potential
Child terms with annotated genes: regulation of membrane depolarization during cardiac muscle cell action potential (5)
Aspect: biological process
Evidence codes: IEA electronic annotation; ISO sequence orthology

Genes annotated directly (2):
- Ptpn3 (protein tyrosine phosphatase, non-receptor type 3): involved in, IEA; ISO
- Clcn2 (chloride channel, voltage-sensitive 2): involved in, ISO; IEA

Further genes annotated to more specific terms (5):
- Gja5 (gap junction protein, alpha 5)
- Slmap (sarcolemma associated protein)
- Ank3 (ankyrin 3, epithelial)
- Rangrf (RAN guanine nucleotide release factor)
- Cav3 (caveolin 3)
